cellular response to cadmium ion
Sus scrofa, Gene Ontology annotations

Any process that results in a change in state or activity of a cell (in terms of movement, secretion, enzyme production, gene expression, etc.) as a result of a cadmium (Cd) ion stimulus.

Identifier: GO:0071276
Synonyms: cellular response to cadmium
Parent terms: is a response to cadmium ion; is a cellular response to metal ion
Child terms with annotated genes: cellular detoxification of cadmium ion (3)
Aspect: biological process
Evidence codes: IBA biological aspect of ancestor; IEA electronic annotation; ISS sequence or structural similarity

Genes annotated directly (4):
- DAXX (death domain associated protein): involved in, IEA
- SUMO1 (small ubiquitin like modifier 1): involved in, ISS
- HSF1 (heat shock transcription factor 1): involved in, IEA
- HMOX1 (heme oxygenase 1): involved in, ISS

Genes annotated directly: involved in, IBA (11):
- A0A287AI89
- LOC102166944
- MT-2B (metallothionein-2A)
- MT1A (metallothionein 1A)
- MT1C
- MT1D (metallothionein-1E)
- MT1E (metallothionein-1E-like)
- MT1F
- MT2B
- MT3 (metallothionein 3)
- MT4 (metallothionein 4)

Further genes annotated to more specific terms (3):
- ABCB6 (ATP binding cassette subfamily B member 6)
- SLC11A1 (solute carrier family 11 member 1)
- SLC39A8 (solute carrier family 39 member 8)
